Organism: Homo sapiens
Source: DIANA-TarBase v9

Targets supported by HITS-CLIP (464):
ABAT, ABCA2, ABCA3, ABHD2, ABHD6, ACSL3, ADCY2, ADGRB2, ADGRL1, ADGRL3, AFF2, AFMID, AMER1, AMOTL1, AMPH, ANKIB1, ANXA6, AP3D1, APBA1, APLP2, ARHGEF7, ARK2N, ARL2, ARL2-SNX15, ARL6,
ASAH1, ASNS, ASTN1, ATMIN, ATOSB, ATP13A2, ATP2A2, ATP5F1D, ATP6V0A1, ATP6V1G1, ATP8A1, ATP8A2, ATRIP, ATRNL1, AXL, B3GALT1, BAP1, BBS7, BCAS2, BDH1, BHLHE41, BIVM-ERCC5, BOD1, BRAF, BRD8,
BRF2, BRI3BP, BTBD3, BUB3, CAB39, CACNA1A, CADM2, CALR, CAMK2G, CASD1, CASTOR2, CBLN1, CCNT2, CDH13, CDKN1C, CELF3, CERS2, CFAP20, CHAD, CHD2, CHD5, CIT, CKAP5, CLCN3, CLOCK,
CLSTN2, CLTC, CNOT6L, COMMD9, COPA, COPB2, COPG1, COPS7B, CPSF1, CREG1, CSMD1, CSMD3, CTBP2, CTNNA2, CTNND1, CYFIP2, DAPK1, DBNL, DBT, DCBLD2, DCC, DDB1, DDX17, DDX21, DDX3Y,
DENND1A, DGKI, DHRS7B, DIAPH1, DKK3, DLGAP1, DNAJB1, DNM1, DOCK4, DPP6, DPY19L3, DPYSL2, DSEL, DUSP26, DYM, DYNC1H1, EFTUD2, EGLN1, EGR1, EIF1, EIF2AK1, ELAC2, ELAVL3, EMC8, ENOX1,
ENSG00000198211, ENSG00000249773, ENSG00000255639, ENSG00000256500, ENSG00000272921, ENSG00000283782, ENSG00000289503, EPC1, EPG5, ERCC5, ERCC6, ERLEC1, EXTL3, EZR, FAM171B, FBXL18, FBXO45, FDFT1, FLNA, FLRT2, FRAS1, FSD1, GABRB1, GABRB2, GAK,
GANAB, GAPVD1, GCN1, GDA, GFM1, GGT1, GLCCI1, GLG1, GLRX2, GLUD2, GNB2, GOPC, GPM6B, GPR158, GPX3, GRB10, GRB2, GRM1, GSN, GXYLT1, H2AC20, H3-5, HADHA, HDLBP, HEATR5B,
HECA, HERC1, HIVEP2, HK1, HMGA1, HSPA12A, HSPG2, HUWE1, IFT38, IGF1R, IKZF4, ING4, INPP5D, INTS3, IQSEC1, IRAK3, ITM2A, ITPR1, ITSN1, JAM2, KALRN, KAT2B, KATNB1, KCNA1, KCNK1,
KCNMA1, KCNQ2, KIDINS220, KIF1A, KIF3A, KIF3B, KIF5A, KIF5C, KLF12, KLHL11, KLHL13, KLHL26, KPNB1, LARP4, LATS1, LDB1, LGALSL, LHX2, LMNA, LMO7, LMOD1, LOC128706665, LRIG1, LRP1, LRRC3B,
LRRC40, LYRM7, LYST, MAGED1, MAGI2, MAGT1, MAP2K1, MAP3K7, MAP7D2, MAPRE2, MARCHF1, MCRIP1, MED12, MED14, MED18, MEGF11, MEX3C, MGRN1, MLF2, MMUT, MRPS17, MRPS23, MRTO4, MT-CO3, MTOR,
MTPN, MTR, MTSS1, MTX3, MYO1E, MYT1L, NAB1, NANP, NAT10, NBAS, NCAM2, NCOR1, NDRG2, NDUFA9, NDUFV1, NECTIN1, NEMF, NFE2L1, NFIA, NFIX, NIPBL, NKTR, NME1, NME1-NME2, NMT2,
NPTX1, NR2F1, NRN1, NRP2, NSD3, NTHL1, NTNG1, NUMBL, OGFRL1, PADI2, PBRM1, PCDH7, PCDH8, PCDHGC4, PCMTD1, PCYOX1L, PDE1A, PFKL, PFKM, PGBD5, PHF24, PHLPP1, PHLPP2, PIP4K2C, PIP5K1B,
PLAA, PLD3, PLEKHB2, PLXDC1, PLXNA4, PLXND1, POLL, PPIF, PPP3CA, PPT1, PRMT8, PRP4K, PRPF19, PRPF40A, PRR12, PSIP1, PSMD1, PSMD12, PTP4A2, PTPRD, PTPRG, PURA, RAB23, RAB2A, RAB2B,
RAB5A, RAB6B, RAD50, RAPGEF2, RAPGEFL1, RASD1, RBFOX2, RBM26, RBM33, RBM6, RBMS2, RCOR3, RFTN2, RGS1, RHOBTB3, RICTOR, RIF1, RIPOR2, RNF144A, RNF157, RNF19B, RNF20, RNF213, ROBO3, RORB,
RPGR, RPGRIP1L, RPL11, RPLP0, RSBN1, RTL5, RTN1, RXRB, SAFB2, SAMM50, SCAF8, SCO2, SCRN1, SDCBP, SEC61A1, SELENOO, SEMA4F, SEPTIN4, SF1, SFRP2, SGTB, SH3BP5, SH3RF1, SHC3, SHISA9,
SIPA1L3, SIRAL2, SLC12A7, SLC25A44, SLC4A10, SLC9A7, SLITRK1, SLITRK4, SMARCAL1, SMPD4, SNRNP70, SNRPD3, SON, SOX18, SPRY2, SPTSSA, SRP72, SRPK1, SRRM2, SRSF1, SRSF11, STEAP2, STUB1, STX1A, SUMF2,
SYT11, TAF6, TBL1XR1, TEF, TENM2, TJP1, TLE4, TLK1, TM9SF3, TMCC1, TMEM267, TMEM87A, TMX2-CTNND1, TNIP1, TNKS2, TOX3, TOX4, TPBG, TPR, TRAF4, TRAPPC9, TREX1, TRMT112, TSC22D2, TTC3,
TYRO3, U2SURP, UBA1, UBE2K, UBE2O, UBE2QL1, UBE3B, UBE4B, UBQLN1, UGGT1, USP11, USP25, VPS11, VPS18, WAC, WDR7, WFS1, WIPI2, WNK2, XPOT, XRCC5, XRN1, YEATS2, YIPF4, YIPF5,
YLPM1, YTHDF2, YY1, ZBTB17, ZBTB33, ZBTB5, ZC3H7B, ZFHX4, ZFTA, ZMYM3, ZNF516, ZNF697, ZNF776, ZNRF2

microRNA: hsa-miR-105-3p
